Organism: Homo sapiens
Source: KEA3, Cheng.PPI library
Content: binding partners compiled by Cheng and colleagues

Interacting proteins (25):
- ARRB2 (arrestin beta 2)
- CABLES1 (Cdk5 and Abl enzyme substrate 1)
- CABLES2 (Cdk5 and Abl enzyme substrate 2)
- CCNA2 (cyclin A2)
- CCNC (cyclin C)
- CCNE1 (cyclin E1)
- CCNE2 (cyclin E2)
- CDC37 (cell division cycle 37, HSP90 cochaperone)
- CDK5R1 (cyclin dependent kinase 5 regulatory subunit 1)
- CDKN1A (cyclin dependent kinase inhibitor 1A)
- CDKN1B (cyclin dependent kinase inhibitor 1B)
- CDKN3 (cyclin dependent kinase inhibitor 3)
- CKS1B (CDC28 protein kinase regulatory subunit 1B)
- COPS5 (COP9 signalosome subunit 5)
- COPS6 (COP9 signalosome subunit 6)
- CUL1 (cullin 1)
- E2F1 (E2F transcription factor 1)
- E2F2 (E2F transcription factor 2)
- E2F3 (E2F transcription factor 3)
- EIF2AK2 (eukaryotic translation initiation factor 2 alpha kinase 2)
- KIR3DL1 (killer cell immunoglobulin like receptor, three Ig domains and long cytoplasmic tail 1)
- NEDD4L (NEDD4 like E3 ubiquitin protein ligase)
- PCLAF (PCNA clamp associated factor)
- PPARA (peroxisome proliferator activated receptor alpha)
- TFDP1 (transcription factor Dp-1)

Kinase: CDK3 (cyclin dependent kinase 3)
